Set: LINC02720
Species: Homo sapiens
Database: Enrichr library lncHUB lncRNA Co-Expression
Set type: genes whose expression correlates most with the named gene across public RNA-seq samples
Resource: https://amp.pharm.mssm.edu/lnchub/

Genes (100):
APBB2, AR, ATOSA, BLTP1, BLTP3B, BRWD1, CCDC144A, CCNG2, CDH7, CLNK, CNTNAP5, CT62, CUL5, DGKI, ELOA2, ELOA3BP, ELOA3DP, ELOA3P, ERBB4, ESR1, FAM241A, FAM24A, FNIP1, FOXA1, GALNT6,
GASK1B, GATA3, GFRA1, GGPS1, GPRIN3, HAPSTR1, HS6ST3, INPP4B, IRX5, ITPR2, KIAA0040, KIAA0825, KIAA1328, KRABD5, KRTAP19-2, LDLRAD4, LGALS8, LIN7A, LMX1B, LRBA, LRRC9, MAN2A1, MINDY2, MOB1B, MON2,
MSH4, NEK10, NVL, OR1B1, OR1L8, OR2T11, OR2T35, PANK3, PBX1, PGGT1B, PLCZ1, PLEKHF2, PPM1A, PPM1L, PRLR, RAB30, RABEP1, RALGPS2, RNF152, SCAMP1, SCYL3, SH3BGRL, SIDT1, SLC16A7, SLC35D4,
SLC38A1, SNX13, SPMIP2, SPOPL, STPG2, SYT10, TAS2R13, TBC1D9, TFAP2B, THSD7A, TRIP11, TRPS1, UHMK1, UNC13C, VAV3, WDR74, XBP1, YAF2, ZBTB20, ZBTB41, ZNF493, ZNF552, ZNF678, ZNF91, ZNF99
